Organism: Rattus norvegicus
Source: Gene Ontology annotations
Aspect: biological process
Evidence codes: IBA biological aspect of ancestor

Genes annotated directly (1):
- Bloc1s4 (biogenesis of lysosomal organelles complex 1 subunit 4): involved in, IBA

GO term: eye pigment granule organization
A process that is carried out at the cellular level which results in the assembly, arrangement of constituent parts, or disassembly of intracellular pigment storage granules in the eye.
Identifier: GO:0008057
Synonyms: eye pigment granule organisation
Parent terms: is a pigment granule organization
